GO term: negative regulation of megakaryocyte differentiation
Species: Macaca mulatta
Database: Gene Ontology annotations
Description: Any process that stops, prevents, or reduces the frequency, rate or extent of megakaryocyte differentiation.
Identifier: GO:0045653
Synonyms: down regulation of megakaryocyte differentiation; down-regulation of megakaryocyte differentiation; downregulation of megakaryocyte differentiation
Parent terms: is a negative regulation of myeloid cell differentiation; is a regulation of megakaryocyte differentiation
Regulates: negatively regulates megakaryocyte differentiation
Aspect: biological process
Evidence codes: IEA electronic annotation

Genes annotated directly (3):
- MYB (MYB proto-oncogene, transcription factor): involved in, IEA
- PF4 (platelet factor 4): involved in, IEA
- PRMT1 (protein arginine methyltransferase 1): involved in, IEA
